Gene list: TG(20:4(8Z,11Z,14Z,17Z)/20:3n6/20:5(5Z,8Z,11Z,14Z,17Z))
Species: Homo sapiens
Database: Harmonizome dataset HMDB Metabolites of Enzymes
Link: http://www.hmdb.ca/metabolites/HMDB55627
Set type: metabolite
Association: protein-metabolite associations by manual literature curation
Measurement: association by literature curation

Genes (34):
APOA5, LIPE, MOGAT1, PNLIP, MOGAT2, CPT1A, CPT1B, CPT2, LIPC, APOA4, DGAT1, APOB, APOA1, PNPLA3, CES1, PNLIPRP1, LIPA, PNLIPRP2, PNPLA4, MGLL, LIPG, LPL, APOC3, DGAT2, LIPF,
APOE, CD36, CETP, SLC27A1, P4HB, CEL, MTTP, PLB1, MOGAT3
